Organism: Danio rerio
Source: ZFIN single-gene phenotypes, by affected structure or process
Aspect: zebrafish anatomy

Genes whose perturbation gives this phenotype (9):
- arpc1b (actin related protein 2/3 complex, subunit 1B): (decreased amount) cz2Tg + MO2-arpc1b ZDB-PUB-171113-6; (decreased amount) cz2Tg + MO1-arpc1b ZDB-PUB-171113-6
- jak1 (Janus kinase 1): (decreased amount) jak1<t22598/t22598> ZDB-PUB-110524-12
- il7r (interleukin 7 receptor): (decreased amount) il7r<t21380/t21380> ZDB-PUB-110524-12
- zap70: (decreased amount) zap70<y442/y442>; sd2Tg; y1Tg ZDB-PUB-160908-2
- rac2 (Rac family small GTPase 2): (cell migration disrupted) WT + MO1-rac2 + MO2-rac2 ZDB-PUB-200403-146
- stn1 (STN1 subunit of CST complex): (decreased amount) AB + MO1-stn1 ZDB-PUB-160721-4
- jak3 (Janus kinase 3 (a protein tyrosine kinase, leukocyte)): (decreased amount) jak3<t25078/t25078> ZDB-PUB-110524-12
- myb (MYB proto-oncogene, transcription factor): (absent) fr101Tg + MO2-myb ZDB-PUB-100910-45
- foxn1 (forkhead box N1): (decreased amount) foxn1<fr107/fr107>; fr101Tg (TU) ZDB-PUB-231002-57

Phenotype: pro-T cell
A progenitor cell of the T cell lineage, with some lineage specific marker expression, but not yet fully committed to the T cell lineage.
Identifier: ZFA:0009350
Synonyms: pro-T lymphocyte
Parent terms: is a anatomical entity; is a lymphoid progenitor cell; part of thymus
